# Dysuria

Organism: Homo sapiens
Source: Rat Genome Database disease ontology annotations
Evidence codes: IAGP association of genotype and phenotype

Painful URINATION. It is often associated with infections of the lower URINARY TRACT.

Genes annotated directly (4):
- ABCA4 (ATP binding cassette subfamily A member 4): IAGP from ClinVar PMID:11017087
- FRRS1L (ferric chelate reductase 1 like): IAGP from ClinVar PMID:23056405
- GBE1 (1,4-alpha-glucan branching enzyme 1): IAGP from ClinVar PMID:14755501; IAGP from ClinVar PMID:25741868
- KMT2A (lysine methyltransferase 2A): IAGP from ClinVar

Identifier: DOID:9006846
Parent terms: is a Lower Urinary Tract Symptoms
